# CCL16

Organism: Homo sapiens
Source: Harmonizome dataset DGIdb Drug Targets 2026
Set type: drug
Association: protein-drug associations by data aggregation and curation
Measurement: association by data aggregation

chemokine (C-C motif) ligand 16. This gene is one of several cytokine genes clustered on the q-arm of chromosome 17. Cytokines are a family of secreted proteins involved in immunoregulatory and inflammatory processes. The CC cytokines are proteins characterized by two adjacent cysteines. The cytokine encoded by this gene displays chemotactic activity for lymphocytes and monocytes but not for neutrophils. This cytokine also shows a potent myelosuppressive activity and suppresses proliferation of myeloid progenitor cells. The expression of this gene is upregulated by IL-10. [provided by RefSeq, Jul 2008] (NCBI Entrez Gene Database, 6360)

Genes (3):
- HRH4 (histamine receptor H4)
- CCR2 (C-C motif chemokine receptor 2)
- CCR5 (C-C motif chemokine receptor 5)

Link: https://dgidb.org/results?searchType=drug&searchTerms=CCL16
